Organism: Homo sapiens
Source: DISEASES (Jensen lab), knowledge channel; confidence from 1 to 5

Genes annotated directly (1):
- PPT1 (palmitoyl-protein thioesterase 1): confidence 5, MedlinePlus

Term: neuronal ceroid lipofuscinosis 1
A neuronal ceroid lipofuscinosis that is characterized by variable age of onset of symptoms (progressive dementia, seizures, and progressive visual failure) and lipopigment pattern of granular osmiophilic deposits, and has material basis in homozygous or compound heterozygous mutation in the PPT1 gene on chromosome 1p34.
Identifier: DOID:0110721
Synonyms: CLN1; INCL; infantile neuronal ceroid lipofuscinosis (INCL); neuronal ceroid lipofuscinosis 1, infantile; neuronal ceroid lipofuscinosis 1, variable age of onset; neuronal ceroid lipofuscinosis, infantile
Parent terms: is a autosomal recessive disease; is a neuronal ceroid lipofuscinosis
